GO term: hydroxyisourate hydrolase activity
Species: Rattus norvegicus
Database: Gene Ontology annotations
Description: Catalysis of the reaction: 5-hydroxyisourate + H2O = 5-hydroxy-2-oxo-4-ureido-2,5-dihydro-1H-imidazole-5-carboxylate + H+.
Identifier: GO:0033971
Parent terms: is a hydrolase activity, acting on carbon-nitrogen (but not peptide) bonds, in cyclic amides
Aspect: molecular function
Evidence codes: IEA electronic annotation

Genes annotated directly (1):
- Urah (urate (5-hydroxyiso-) hydrolase): enables, IEA
